Pathway: Pentose Phosphate Pathway
Species: Homo sapiens
Database: PathWhiz, Enrichment Map gene sets
Identifier: PW088490

Genes (14):
fbp-1 tkt-1 pgm-1 gpi-1 tald-1 pfk-1.1 gspd-1 CELE_F07A11.5 prps-1 CELE_F08F8.7 aldo-1 Y57G11C.3 rpia-1 F09E5.3
